# autosomal dominant intellectual developmental disorder type FRA12A

Organism: Danio rerio
Source: Alliance of Genome Resources disease annotations
Evidence codes: IEA electronic annotation

An autosomal dominant intellectual developmental disorder that has material basis in heterozygous expanded CGG repeat in the 5-prime untranslated region of the DIP2B gene on chromosome 12q13.

Associated genes (2):
- dip2ba (DIP2 acetate--CoA ligase B (putative)a): implicated via orthology, IEA based on DIP2B (Hsa)
- dip2bb (DIP2 acetate--CoA ligase B (putative)b): implicated via orthology, IEA based on DIP2B (Hsa)

Identifier: DOID:0061049
Synonyms: intellectual disability, FRA12A type; mental retardation, FRA12A type
Parent terms: is a autosomal dominant intellectual developmental disorder; is a chromosomal disease
